PD181094
Homo sapiens, Probes & Drugs

Targets (4):
- CCNB1 (cyclin B1): biochemical pActivity 5.35
- CCNB2 (cyclin B2): biochemical pActivity 5.35
- CCNB3 (cyclin B3): biochemical pActivity 5.35
- CDK1 (cyclin dependent kinase 1): biochemical pActivity 5.35
